acetate CoA-transferase activity
Schizosaccharomyces pombe, Gene Ontology annotations

Catalysis of the reaction: an acyl-CoA + acetate = a carboxylate + acetyl-CoA.

Identifier: GO:0008775
Parent terms: is a CoA-transferase activity
Aspect: molecular function
Evidence codes: IBA biological aspect of ancestor; IEA electronic annotation

Genes annotated directly (1):
- ach1 (acetyl-CoA hydrolase): enables, IEA; IBA
